regulation of membrane lipid distribution
Danio rerio, Gene Ontology annotations

Any process that modulates the proportions or spatial arrangement of lipids in a cellular membrane.

Identifier: GO:0097035
Parent terms: is a membrane organization; is a regulation of biological quality
Child terms with annotated genes: lipid translocation (52)
Aspect: biological process
Evidence codes: IBA biological aspect of ancestor

Genes annotated directly (1):
- tlcd2 (TLC domain containing 2): involved in, IBA

Further genes annotated to more specific terms (52):
abca1a, abca1b, abca4b, abca7, ano11, ano5a, ano5b, ano6, ano7, ano9b, atg9b, atp10a, atp10b, atp10d, atp11a, atp11b, atp11c, atp8a1, atp8a2, atp8b1, atp8b2, atp8b3, atp8b4, atp8b5a, atp8b5b,
atp9a, atp9b, cdc50aa, clptm1l, mfsd2aa, mfsd2ab, pitpnab, pitpnb, plscr3a, rft1, serinc5, si:cabz01083442.1, si:ch211-71m22.1, si:ch211-71m22.3, si:ch211-71m22.5, si:ch73-170d6.4, si:ch73-206p6.1, si:dkey-62k3.6, slc66a2, spns2, tmem41b, vmp1, xkr6a, xkr6b, xkr8.1,
xkr8.2, xkr8.4
